mRNA 3'-end processing
Candida albicans SC5314, Gene Ontology annotations

Any process involved in forming the mature 3' end of an mRNA molecule.

Identifier: GO:0031124
Synonyms: mRNA 3' end processing
Parent terms: is a mRNA processing; is a RNA 3'-end processing
Child terms with annotated genes: co-transcriptional mRNA 3'-end processing, cleavage and polyadenylation pathway (5)
Aspect: biological process
Evidence codes: IEA electronic annotation

Genes annotated directly (2):
- CAALFM_C111090CA (cleavage polyadenylation factor subunit): acts upstream of or within, IEA
- CAALFM_C202150CA (cleavage polyadenylation factor subunit): acts upstream of or within, IEA

Further genes annotated to more specific terms (3):
- ESS1 (peptidylprolyl isomerase)
- CAALFM_C500790CA (Nrd1 complex RNA-binding subunit)
- CAALFM_CR08900CA (cleavage polyadenylation factor subunit)
